# B Cell Lung CL:0000236

Organism: Mus musculus
Source: Enrichr library Tabula Muris
Set type: marker genes of a cell type
Resource: https://tabula-muris.ds.czbiohub.org/

Genes (76):
Il5ra, Slc38a1, Cd52, Zc3h12d, Ltb, Ptprcap, Sbk1, Cd55, Sema4b, Pdcd1lg2, Cd79a, Bcl11a, Ly6d, Cd22, Wdfy4, Cd74, Gpr171, Cd37, Ebf1, Slamf6, Ifi209, Ptpn6, Sell, Ly86, Ikzf3,
Cd19, Blnk, Rhof, Btk, Srpk3, Treml2, Bfsp2, Slc9a7, Hvcn1, Rgs13, Fcrl1, Fcrla, Pou2af1, Dusp2, Ralgps2, Tnfrsf13c, Syk, Bank1, Rac2, P2ry10, Cr2, Jakmip1, Tnfrsf13b, Ccr6, Spib, Vpreb3,
Cd53, Tbc1d10c, Coro1a, Pax5, Pgap1, Ell3, Prkcb, Arhgdib, Chst3, Cd79b, Ptprc, Ms4a1, Cd2, Blk, Stk17b, Ccr7, B3gnt5, Cd72, Cd69, Fcrl5, Btla, Rasgrp1, Gpr18, Klhl14, Pik3c2b
